# N-CHLOROMETHYL-BRUCINE

Organism: Homo sapiens
Source: DGIdb

Targets (5):
- CHRM3 (cholinergic receptor muscarinic 3): modulator; GuideToPharmacology
- CHRM1 (cholinergic receptor muscarinic 1): modulator; GuideToPharmacology
- CHRM2 (cholinergic receptor muscarinic 2): modulator; GuideToPharmacology
- CHRM5 (cholinergic receptor muscarinic 5): modulator; GuideToPharmacology
- CHRM4 (cholinergic receptor muscarinic 4): modulator; GuideToPharmacology
